DRM complex
Homo sapiens, Enrichr library Jensen COMPARTMENTS

Set type: proteins located in a subcellular compartment
Resource: http://compartments.jensenlab.org/

Genes (140):
- NOTUM (notum, palmitoleoyl-protein carboxylesterase)
- HSPB8 (heat shock protein family B (small) member 8)
- APMAP (adipocyte plasma membrane associated protein)
- SEPTIN9 (septin 9)
- LIN37 (lin-37 DREAM MuvB core complex component)
- DYSF (dysferlin)
- ANXA7 (annexin A7)
- CD55 (CD55 molecule (Cromer blood group))
- FCGR3B (Fc gamma receptor IIIb)
- THY1 (Thy-1 cell surface antigen)
- SOAT1 (sterol O-acyltransferase 1)
- E2F4 (E2F transcription factor 4)
- RPRM (reprimo, TP53 dependent G2 arrest mediator homolog)
- NCS1 (neuronal calcium sensor 1)
- CDH13 (cadherin 13)
- SLIT1 (slit guidance ligand 1)
- KCNIP3 (potassium voltage-gated channel interacting protein 3)
- PHB1 (prohibitin 1)
- CAV2 (caveolin 2)
- RBL1 (RB transcriptional corepressor like 1)
- DAND5 (DAN domain BMP antagonist family member 5)
- TGFBR3 (transforming growth factor beta receptor 3)
- SERPING1 (serpin family G member 1)
- RBBP4 (RB binding protein 4, chromatin remodeling factor)
- SLIT3 (slit guidance ligand 3)
- MBL2 (mannose binding lectin 2)
- SRY (sex determining region Y)
- CCNA1 (cyclin A1)
- SCG5 (secretogranin V)
- GREM2 (gremlin 2, DAN family BMP antagonist)
- UPK1B (uroplakin 1B)
- SVIL (supervillin)
- ACTN1 (actinin alpha 1)
- TRDMT1 (tRNA aspartic acid methyltransferase 1)
- SEPTIN5 (septin 5)
- DLD (dihydrolipoamide dehydrogenase)
- APBA1 (amyloid beta precursor protein binding family A member 1)
- NEBL (nebulette)
- MOXD1 (monooxygenase DBH like 1)
- ERLIN2 (ER lipid raft associated 2)
- GREM1 (gremlin 1, DAN family BMP antagonist)
- NCSTN (nicastrin)
- BACE1 (beta-secretase 1)
- AOC3 (amine oxidase copper containing 3)
- AMIGO2 (adhesion molecule with Ig like domain 2)
- BAMBI (BMP and activin membrane bound inhibitor)
- BMP7 (bone morphogenetic protein 7)
- B3GALNT1 (beta-1,3-N-acetylgalactosaminyltransferase 1 (Globoside blood group))
- BMP2 (bone morphogenetic protein 2)
- SRI (sorcin)
- PRNP (prion protein (Kanno blood group))
- BMP8B (bone morphogenetic protein 8b)
- CARTPT (CART prepropeptide)
- PGAP3 (post-GPI attachment to proteins phospholipase 3)
- STOM (stomatin)
- TESMIN (testis expressed metallothionein like protein)
- GDF5 (growth differentiation factor 5)
- SMPD3 (sphingomyelin phosphodiesterase 3)
- CDH2 (cadherin 2)
- LAT2 (linker for activation of T cells family member 2)
- ALX4 (ALX homeobox 4)
- CXCL3 (C-X-C motif chemokine ligand 3)
- BMP4 (bone morphogenetic protein 4)
- LIN9 (lin-9 DREAM MuvB core complex component)
- BDP1 (BDP1 general transcription factor IIIB subunit)
- ELF2 (E74 like ETS transcription factor 2)
- SLC26A3 (solute carrier family 26 member 3)
- RUNX3 (RUNX family transcription factor 3)
- TNS3 (tensin 3)
- ZFX (zinc finger protein X-linked)
- CBR1 (carbonyl reductase 1)
- RPS6KA5 (ribosomal protein S6 kinase A5)
- ANXA2 (annexin A2)
- LIN52 (lin-52 DREAM MuvB core complex component)
- GDI2 (GDP dissociation inhibitor 2)
- DHCR24 (24-dehydrocholesterol reductase)
- FST (follistatin)
- GDF10 (growth differentiation factor 10)
- PTGER2 (prostaglandin E receptor 2)
- RNF217-AS1 (RNF217 antisense RNA 1)
- CD59 (CD59 molecule (CD59 blood group))
- MMP25 (matrix metallopeptidase 25)
- PLCD1 (phospholipase C delta 1)
- SEPTIN3 (septin 3)
- GZMM (granzyme M)
- SIN3B (SIN3 transcription regulator family member B)
- SFRP1 (secreted frizzled related protein 1)
- SURF4 (surfeit 4)
- SFRP5 (secreted frizzled related protein 5)
- MSR1 (macrophage scavenger receptor 1)
- LCK (LCK proto-oncogene, Src family tyrosine kinase)
- RIC8A (RIC8 guanine nucleotide exchange factor A)
- MT1A (metallothionein 1A)
- PRDM2 (PR/SET domain 2)
- MYO1G (myosin IG)
- SALL3 (spalt like transcription factor 3)
- MYBL2 (MYB proto-oncogene like 2)
- UIMC1 (ubiquitin interaction motif containing 1)
- UPP1 (uridine phosphorylase 1)
- ERG (ETS transcription factor ERG)
- DNMT3L (DNA methyltransferase 3 like)
- C19orf48P (chromosome 19 open reading frame 48, pseudogene)
- FCGR1A (Fc gamma receptor Ia)
- FLOT1 (flotillin 1)
- BMP5 (bone morphogenetic protein 5)
- MON1B (MON1 vesicular trafficking associated B)
- CAV1 (caveolin 1)
- ANXA6 (annexin A6)
- SLC27A4 (solute carrier family 27 member 4)
- PNP (purine nucleoside phosphorylase)
- CHRD (chordin)
- UPK3A (uroplakin 3A)
- AOC2 (amine oxidase copper containing 2)
- GAS1 (growth arrest specific 1)
- WIF1 (Wnt inhibitory factor 1)
- RRAD (RRAD, Ras related glycolysis inhibitor and calcium channel regulator)
- ABCC6 (ATP binding cassette subfamily C member 6)
- HOTAIR (HOX transcript antisense RNA)
- INHA (inhibin subunit alpha)
- GSX1 (GS homeobox 1)
- SEPTIN11 (septin 11)
- LRP1 (LDL receptor related protein 1)
- MGAT5 (alpha-1,6-mannosylglycoprotein 6-beta-N-acetylglucosaminyltransferase)
- BASP1 (brain abundant membrane attached signal protein 1)
- CRYAB (crystallin alpha B)
- MRS2 (magnesium transporter MRS2)
- CD4 (CD4 molecule)
- NOG (noggin)
- SELENON (selenoprotein N)
- FRK (fyn related Src family tyrosine kinase)
- CORO1A (coronin 1A)
- PDHB (pyruvate dehydrogenase E1 subunit beta)
- RB1 (RB transcriptional corepressor 1)
- PAG1 (phosphoprotein membrane anchor with glycosphingolipid microdomains 1)
- RHAG (Rh associated glycoprotein)
- LIN54 (lin-54 DREAM MuvB core complex component)
- FLOT2 (flotillin 2)
- SFRP2 (secreted frizzled related protein 2)
- ABI2 (abl interactor 2)
- SRC (SRC proto-oncogene, non-receptor tyrosine kinase)
